MROH7 (Homo sapiens): relations recorded in curated interaction databases

MROH7 interacts with CDK9 (BioGRID) [PMID 26209609]; CUL7 (BioGRID) [PMID 31343991]; LRRC31 (BioGRID) [PMID 33005030].